microRNA set: Cholangiocarcinoma
Species: Homo sapiens
Database: miEAA, MNDR precursor

microRNAs (482):
hsa-let-7a-1, hsa-let-7a-2, hsa-let-7a-3, hsa-let-7b, hsa-let-7c, hsa-let-7d, hsa-let-7e, hsa-let-7f-1, hsa-let-7f-2, hsa-let-7g, hsa-let-7i, hsa-mir-1-1, hsa-mir-1-2, hsa-mir-100, hsa-mir-101-1, hsa-mir-101-2, hsa-mir-103a-1, hsa-mir-103a-2, hsa-mir-103b-1, hsa-mir-103b-2, hsa-mir-105-1, hsa-mir-105-2, hsa-mir-106a, hsa-mir-106b, hsa-mir-107,
hsa-mir-10a, hsa-mir-10b, hsa-mir-1179, hsa-mir-1180, hsa-mir-1183, hsa-mir-1184-1, hsa-mir-1207, hsa-mir-122, hsa-mir-1224, hsa-mir-1227, hsa-mir-1228, hsa-mir-1229, hsa-mir-1233-1, hsa-mir-1233-2, hsa-mir-1234, hsa-mir-1236, hsa-mir-124-1, hsa-mir-124-2, hsa-mir-124-3, hsa-mir-1245a, hsa-mir-1245b, hsa-mir-1246, hsa-mir-1247, hsa-mir-1249, hsa-mir-1256,
hsa-mir-125a, hsa-mir-125b-1, hsa-mir-125b-2, hsa-mir-126, hsa-mir-1266, hsa-mir-127, hsa-mir-1271, hsa-mir-128-1, hsa-mir-128-2, hsa-mir-1285-1, hsa-mir-1285-2, hsa-mir-1286, hsa-mir-1287, hsa-mir-129-1, hsa-mir-129-2, hsa-mir-1290, hsa-mir-1293, hsa-mir-1296, hsa-mir-1301, hsa-mir-1302-1, hsa-mir-1302-2, hsa-mir-1302-3, hsa-mir-1302-4, hsa-mir-1302-5, hsa-mir-1302-6,
hsa-mir-1302-7, hsa-mir-1302-8, hsa-mir-130a, hsa-mir-130b, hsa-mir-132, hsa-mir-133a-1, hsa-mir-133a-2, hsa-mir-134, hsa-mir-135a-1, hsa-mir-135a-2, hsa-mir-135b, hsa-mir-136, hsa-mir-138-1, hsa-mir-138-2, hsa-mir-139, hsa-mir-140, hsa-mir-141, hsa-mir-142, hsa-mir-143, hsa-mir-144, hsa-mir-145, hsa-mir-146a, hsa-mir-146b, hsa-mir-1471, hsa-mir-147a,
hsa-mir-147b, hsa-mir-148a, hsa-mir-148b, hsa-mir-149, hsa-mir-150, hsa-mir-151a, hsa-mir-151b, hsa-mir-152, hsa-mir-153-1, hsa-mir-153-2, hsa-mir-154, hsa-mir-155, hsa-mir-15a, hsa-mir-15b, hsa-mir-16-1, hsa-mir-16-2, hsa-mir-17, hsa-mir-181a-1, hsa-mir-181a-2, hsa-mir-181b-1, hsa-mir-181b-2, hsa-mir-181c, hsa-mir-181d, hsa-mir-182, hsa-mir-1827,
hsa-mir-183, hsa-mir-184, hsa-mir-185, hsa-mir-186, hsa-mir-187, hsa-mir-188, hsa-mir-18a, hsa-mir-18b, hsa-mir-1909, hsa-mir-190a, hsa-mir-190b, hsa-mir-191, hsa-mir-1915, hsa-mir-192, hsa-mir-193a, hsa-mir-193b, hsa-mir-194-1, hsa-mir-194-2, hsa-mir-195, hsa-mir-196a-1, hsa-mir-196a-2, hsa-mir-196b, hsa-mir-197, hsa-mir-1972-1, hsa-mir-199a-1,
hsa-mir-199a-2, hsa-mir-199b, hsa-mir-19a, hsa-mir-19b-1, hsa-mir-19b-2, hsa-mir-200a, hsa-mir-200b, hsa-mir-200c, hsa-mir-202, hsa-mir-203a, hsa-mir-204, hsa-mir-205, hsa-mir-208a, hsa-mir-208b, hsa-mir-20a, hsa-mir-20b, hsa-mir-21, hsa-mir-210, hsa-mir-211, hsa-mir-212, hsa-mir-214, hsa-mir-215, hsa-mir-216a, hsa-mir-216b, hsa-mir-217,
hsa-mir-218-1, hsa-mir-218-2, hsa-mir-22, hsa-mir-221, hsa-mir-222, hsa-mir-223, hsa-mir-224, hsa-mir-2355, hsa-mir-23a, hsa-mir-23b, hsa-mir-24-1, hsa-mir-24-2, hsa-mir-25, hsa-mir-26a-1, hsa-mir-26a-2, hsa-mir-26b, hsa-mir-27a, hsa-mir-27b, hsa-mir-28, hsa-mir-296, hsa-mir-299, hsa-mir-29a, hsa-mir-29b-1, hsa-mir-29b-2, hsa-mir-29c,
hsa-mir-301a, hsa-mir-301b, hsa-mir-302a, hsa-mir-302b, hsa-mir-302c, hsa-mir-302d, hsa-mir-302e, hsa-mir-302f, hsa-mir-30a, hsa-mir-30b, hsa-mir-30c-1, hsa-mir-30c-2, hsa-mir-30d, hsa-mir-30e, hsa-mir-31, hsa-mir-3130-1, hsa-mir-3130-2, hsa-mir-3151, hsa-mir-3179-1, hsa-mir-3179-2, hsa-mir-3179-3, hsa-mir-3186, hsa-mir-3196, hsa-mir-32, hsa-mir-320b-1,
hsa-mir-320b-2, hsa-mir-320c-1, hsa-mir-320c-2, hsa-mir-320d-1, hsa-mir-320d-2, hsa-mir-323a, hsa-mir-323b, hsa-mir-324, hsa-mir-328, hsa-mir-329-1, hsa-mir-329-2, hsa-mir-330, hsa-mir-331, hsa-mir-335, hsa-mir-337, hsa-mir-338, hsa-mir-339, hsa-mir-33a, hsa-mir-33b, hsa-mir-340, hsa-mir-342, hsa-mir-345, hsa-mir-34a, hsa-mir-34b, hsa-mir-34c,
hsa-mir-361, hsa-mir-362, hsa-mir-363, hsa-mir-365a, hsa-mir-365b, hsa-mir-367, hsa-mir-369, hsa-mir-370, hsa-mir-371a, hsa-mir-372, hsa-mir-373, hsa-mir-374a, hsa-mir-374b, hsa-mir-376a-1, hsa-mir-376a-2, hsa-mir-376b, hsa-mir-376c, hsa-mir-377, hsa-mir-378a, hsa-mir-378d-1, hsa-mir-378d-2, hsa-mir-378e, hsa-mir-378f, hsa-mir-378g, hsa-mir-378h,
hsa-mir-378i, hsa-mir-379, hsa-mir-381, hsa-mir-382, hsa-mir-383, hsa-mir-384, hsa-mir-3940, hsa-mir-409, hsa-mir-410, hsa-mir-411, hsa-mir-422a, hsa-mir-423, hsa-mir-424, hsa-mir-425, hsa-mir-431, hsa-mir-432, hsa-mir-433, hsa-mir-448, hsa-mir-449a, hsa-mir-449b, hsa-mir-449c, hsa-mir-450a-1, hsa-mir-450a-2, hsa-mir-450b, hsa-mir-451a,
hsa-mir-451b, hsa-mir-452, hsa-mir-454, hsa-mir-455, hsa-mir-483, hsa-mir-484, hsa-mir-485, hsa-mir-486-1, hsa-mir-487a, hsa-mir-487b, hsa-mir-488, hsa-mir-489, hsa-mir-490, hsa-mir-491, hsa-mir-492, hsa-mir-493, hsa-mir-494, hsa-mir-495, hsa-mir-497, hsa-mir-498, hsa-mir-499a, hsa-mir-499b, hsa-mir-500a, hsa-mir-500b, hsa-mir-501,
hsa-mir-502, hsa-mir-503, hsa-mir-504, hsa-mir-505, hsa-mir-506, hsa-mir-508, hsa-mir-509-1, hsa-mir-509-2, hsa-mir-509-3, hsa-mir-510, hsa-mir-511, hsa-mir-512-1, hsa-mir-512-2, hsa-mir-513a-1, hsa-mir-513a-2, hsa-mir-513b, hsa-mir-513c, hsa-mir-514a-1, hsa-mir-514a-2, hsa-mir-514a-3, hsa-mir-515-1, hsa-mir-515-2, hsa-mir-516a-1, hsa-mir-516a-2, hsa-mir-516b-1,
hsa-mir-516b-2, hsa-mir-517a, hsa-mir-517c, hsa-mir-518a-1, hsa-mir-518a-2, hsa-mir-518c, hsa-mir-518e, hsa-mir-518f, hsa-mir-519a-1, hsa-mir-519a-2, hsa-mir-519b, hsa-mir-519c, hsa-mir-519d, hsa-mir-519e, hsa-mir-520a, hsa-mir-520b, hsa-mir-520c, hsa-mir-520d, hsa-mir-520e, hsa-mir-520f, hsa-mir-520g, hsa-mir-520h, hsa-mir-521-1, hsa-mir-521-2, hsa-mir-522,
hsa-mir-523, hsa-mir-524, hsa-mir-525, hsa-mir-526a-1, hsa-mir-526a-2, hsa-mir-526b, hsa-mir-527, hsa-mir-532, hsa-mir-539, hsa-mir-542, hsa-mir-545, hsa-mir-548a-1, hsa-mir-548a-2, hsa-mir-548a-3, hsa-mir-548b, hsa-mir-548c, hsa-mir-548d-1, hsa-mir-548d-2, hsa-mir-550a-1, hsa-mir-550a-2, hsa-mir-550a-3, hsa-mir-550b-1, hsa-mir-550b-2, hsa-mir-552, hsa-mir-557,
hsa-mir-561, hsa-mir-564, hsa-mir-569, hsa-mir-570, hsa-mir-571, hsa-mir-574, hsa-mir-577, hsa-mir-582, hsa-mir-584, hsa-mir-589, hsa-mir-590, hsa-mir-591, hsa-mir-592, hsa-mir-593, hsa-mir-595, hsa-mir-598, hsa-mir-599, hsa-mir-601, hsa-mir-603, hsa-mir-605, hsa-mir-611, hsa-mir-614, hsa-mir-615, hsa-mir-616, hsa-mir-619,
hsa-mir-621, hsa-mir-624, hsa-mir-625, hsa-mir-627, hsa-mir-628, hsa-mir-629, hsa-mir-630, hsa-mir-633, hsa-mir-637, hsa-mir-638, hsa-mir-640, hsa-mir-641, hsa-mir-642a, hsa-mir-642b, hsa-mir-647, hsa-mir-648, hsa-mir-652, hsa-mir-654, hsa-mir-655, hsa-mir-659, hsa-mir-660, hsa-mir-663a, hsa-mir-664a, hsa-mir-668, hsa-mir-671,
hsa-mir-675, hsa-mir-7-1, hsa-mir-7-2, hsa-mir-7-3, hsa-mir-708, hsa-mir-718, hsa-mir-744, hsa-mir-758, hsa-mir-760, hsa-mir-766, hsa-mir-767, hsa-mir-769, hsa-mir-873, hsa-mir-874, hsa-mir-885, hsa-mir-9-1, hsa-mir-9-2, hsa-mir-9-3, hsa-mir-92a-1, hsa-mir-92a-2, hsa-mir-92b, hsa-mir-93, hsa-mir-935, hsa-mir-941-1, hsa-mir-941-3,
hsa-mir-941-4, hsa-mir-942, hsa-mir-95, hsa-mir-96, hsa-mir-98, hsa-mir-99a, hsa-mir-99b
